intracellular cholesterol transport
Homo sapiens, Gene Ontology annotations

The directed movement of cholesterol, cholest-5-en-3-beta-ol, within cells.

Identifier: GO:0032367
Parent terms: is a cholesterol transport; is a intracellular sterol transport
Child terms with annotated genes: receptor-mediated endocytosis involved in cholesterol transport (2); vesicle-mediated cholesterol transport (9); lysosome to ER cholesterol transport (7)
Aspect: biological process
Evidence codes: EXP inferred from experiment; IBA biological aspect of ancestor; IDA direct assay; IEA electronic annotation; IGI genetic interaction; IMP mutant phenotype; ISS sequence or structural similarity

Genes annotated directly (17):
- OSBPL2 (oxysterol binding protein like 2): involved in, IMP PMID:30581148; IEA
- RELCH (RAB11 binding and LisH domain, coiled-coil and HEAT repeat containing): involved in, IDA PMID:29514919; IEA; IBA
- OSBPL1A (oxysterol binding protein like 1A): involved in, IEA
- GRAMD1C (GRAM domain containing 1C): involved in, ISS; IEA
- ABCG1 (ATP binding cassette subfamily G member 1): involved in, IMP PMID:15994327
- SCP2 (sterol carrier protein 2): involved in, IMP PMID:7642518
- STARD4 (StAR related lipid transfer domain containing 4): involved in, IDA PMID:18403318; IEA; IBA
- TSPO2 (translocator protein 2): involved in, ISS; IEA
- ABCA1 (ATP binding cassette subfamily A member 1): involved in, IMP PMID:10431236
- STAR (steroidogenic acute regulatory protein): involved in, IDA PMID:12530629; EXP PMID:17433772; EXP (part of glucocorticoid biosynthetic process) PMID:7892608; IBA
- GRAMD1B (GRAM domain containing 1B): involved in, ISS
- OSBP (oxysterol binding protein): involved in, IMP PMID:29514919
- NPC1 (NPC intracellular cholesterol transporter 1): involved in, IMP PMID:27238017; IMP PMID:27378690; IMP PMID:28784760; IMP PMID:9211849
- NPC2 (NPC intracellular cholesterol transporter 2): acts upstream of or within, IGI with NUS1 PMID:19723497 | involved in, IMP PMID:15937921; IDA PMID:17018531; IDA PMID:18823126; IMP PMID:27238017; 2 more
- SERAC1 (serine active site containing 1): involved in, IMP PMID:22683713
- GRAMD1A (GRAM domain containing 1A): involved in, ISS; IEA
- VPS4A (vacuolar protein sorting 4 homolog A): involved in, IMP PMID:10637304

Further genes annotated to more specific terms (14):
- TPCN2 (two pore segment channel 2)
- RAB7A (RAB7A, member RAS oncogene family)
- LDLR (low density lipoprotein receptor)
- VPS51 (VPS51 subunit of GARP complex)
- SYT7 (synaptotagmin 7)
- LDLRAP1 (low density lipoprotein receptor adaptor protein 1)
- PIP4K2A (phosphatidylinositol-5-phosphate 4-kinase type 2 alpha)
- VPS53 (VPS53 subunit of GARP complex)
- ARL8B (ARF like GTPase 8B)
- VPS52 (VPS52 subunit of GARP complex)
- VPS54 (VPS54 subunit of GARP complex)
- CES1 (carboxylesterase 1)
- RILP (Rab interacting lysosomal protein)
- DCTN1 (dynactin subunit 1)
